# spinocerebellar ataxia 23

Organism: Rattus norvegicus
Source: Alliance of Genome Resources disease annotations
Evidence codes: IEA electronic annotation

An autosomal dominnant cerebellar ataxia that is characterized by slowly progressive ataxia, dysarthria, slow saccades and hyperreflexia, has material basis in mutation in the PDYN gene.

Associated genes (1):
- Pdyn (prodynorphin): implicated via orthology, IEA based on PDYN (Hsa)

Identifier: DOID:0050973
Synonyms: PDYN-RELATED CONDITION; SCA23; spinocerebellar ataxia type 23
Parent terms: is a autosomal dominant cerebellar ataxia
